Organism: Mus musculus
Source: Mouse Genome Informatics, Mammalian Phenotype annotations of single-gene genotypes

Genes whose perturbation gives this phenotype (2):
- Glrb (glycine receptor, beta subunit): Glrb<spa>/Glrb<spa> PMID:4323808
- Hic1 (hypermethylated in cancer 1): Hic1<tm1Sbb>/Hic1<tm1Sbb> PMID:10655551

Phenotype: abnormal brain dura mater morphology
any structural anomaly of the fibrous membrane forming the outer of the three coverings that surrounds the brain within the cranial cavity; consists of two layers including the periosteal layer and the meningeal layer
Identifier: MP:0009025
Synonyms: abnormal cranial dura mater morphology; abnormal dura mater cranialis
Parent terms: is a abnormal brain meninges morphology
